embryonic digestive tract development (GO:0048566)
Caenorhabditis elegans, WormEnrichr library GO Biological Process AutoRIF Predicted zscore

Set type: genes predicted for the term from their co-expression with genes already linked to it

Genes (200):
aat-3, afd-1, ajm-1, alg-1, apa-2, arrd-4, atg-2, B0198.3, B0353.1, bed-2, blmp-1, C06B8.7, C52B9.8, cam-1, cbp-1, cdh-1, cdh-3, cdh-4, cdh-5, cdh-9, ced-11, ceh-20, chd-3, chd-7, chts-1,
clec-78, cnt-2, coh-1, col-76, col-99, crb-1, cst-2, D2005.6, daf-19, daf-3, ddr-1, ddr-2, dep-1, dex-1, dgn-1, din-1, dip-2, dlg-1, dpy-21, dpy-22, dpy-27, dys-1, ebax-1, efn-4, egl-27,
egl-30, egl-46, enpl-1, ephx-1, epi-1, F10G8.8, F14B4.1, F39C12.1, F46H5.4, F47G4.4, F52G3.1, F53B3.5, F54C8.6, fasn-1, fln-2, fmi-1, frm-5.1, frm-7, gap-2, gck-4, gei-4, gei-8, gogo-1, grdn-1, hbl-1,
hlb-1, hmr-1, hrpr-1, hsp-3, hst-3.2, ifa-3, igcm-1, igcm-3, jac-1, jmjd-3.1, K09F5.6, K10C3.4, kpc-1, lam-1, lam-2, lam-3, ldb-1, let-526, lgl-1, lin-17, lin-59, lrch-1, lrk-1, lron-11, lrp-2,
mab-20, madd-2, magi-1, mig-10, mig-15, mig-38, mig-6, miz-1, mtm-5, myrf-2, nab-1, ncam-1, ncx-3, nid-1, nlr-1, noah-1, noah-2, nsy-1, osg-1, pat-3, pdi-2, pha-4, pkn-1, plx-1, plx-2,
pqn-15, pqn-87, ptp-1, ptp-3, ptr-25, ptrn-1, R03H10.2, R09E10.5, rbc-1, rga-2, rga-9, rho-1, rig-1, rpm-1, rsf-1, sam-10, sax-3, scd-1, sdc-3, sdn-1, sec-16A.2, set-16, set-19, shn-1, slo-1,
sma-1, sma-9, sor-1, spat-3, spc-1, src-1, sup-26, sup-37, syd-2, syg-1, syg-2, T04F8.9, T09B4.5, T26C12.3, tag-278, ten-1, tln-1, toca-1, toe-4, tol-1, ttx-1, ttyh-1, tub-2, unc-33, unc-40,
unc-44, unc-5, unc-53, unc-70, unc-73, unc-83, unc-84, vab-1, vab-10, vab-15, vab-3, vav-1, ver-3, W01C8.5, W03G11.4, wdfy-3, Y39G10AR.11, Y64G10A.7, Y75B8A.6, zag-1, zfh-2, zfp-1, ZK287.1, zoo-1, ztf-6
